Organism: Homo sapiens
Source: Enrichr library Jensen COMPARTMENTS
Set type: proteins located in a subcellular compartment
Resource: http://compartments.jensenlab.org/

Genes (25):
ATP5F1B, ATP5F1C, ATP5F1D, ATP5MC1, DEGS1, DLG2, DLG4, ENO3, GCK, GSN, HK1, HK2, HK3, HSPA4, LDHA, MCAM, MPP2, NOS1AP, PFKL, PFKM, PFKP, PGM1, PKM, UROD, VPS33B

Set: 6-phosphofructokinase complex
